# G protein-coupled acetylcholine receptor signaling pathway

Organism: Xenopus tropicalis
Source: Gene Ontology annotations
Aspect: biological process
Evidence codes: ISS sequence or structural similarity

A G protein-coupled receptor signaling pathway initiated by a ligand binding to an acetylcholine receptor on the surface of a target cell, and ends with regulation of a downstream cellular process, e.g. transcription.

Genes annotated directly (2):
- gna11 (guanine nucleotide binding protein (G protein), alpha 11 (Gq class)): acts upstream of or within, ISS (occurs in pinealocyte)
- gnaq (guanine nucleotide binding protein (G protein), q polypeptide): acts upstream of or within, ISS (occurs in pinealocyte)

Further genes annotated to more specific terms (18):
chrm1, chrm2, chrm3, chrm4, chrm5, hrh4.d1, hrh4.e1, hrh4.f1, hrh4.f2, hrh4.f5, hrh4.f6, hrh4.f7, hrh4.g1, hrh4.g3, LOC116411746, LOC116411747, LOC116411748, LOC116411749

Identifier: GO:0007213
Synonyms: acetylcholine receptor signalling, muscarinic pathway; G-protein coupled acetylcholine receptor signaling pathway; muscarinic acetylcholine receptor signaling pathway
Parent terms: is a G protein-coupled receptor signaling pathway; is a acetylcholine receptor signaling pathway
Child terms with annotated genes: adenylate cyclase-inhibiting G protein-coupled acetylcholine receptor signaling pathway (18)
